Organism: Homo sapiens
Source: Harmonizome dataset CTD Gene-Chemical Interactions
Set type: chemical
Association: gene-chemical associations by manual literature curation
Measurement: association by literature curation

Genes (17):
CCNA2, XRCC5, CCNE1, BRCA1, CHEK2, H2AX, CDC25B, BAX, BLM, ATM, CDK2, CDC25C, CCNB1, CHEK1, PARP1, ATR, BCL2

Gene list: riccardin D
Link: http://ctdbase.org/detail.go?type=chem&acc=C547185
